Organism: Homo sapiens
Source: Enrichr library Rare Diseases AutoRIF ARCHS4 Predictions
Set type: genes associated with a disease
Resource: https://amp.pharm.mssm.edu/geneshot/

Genes (200):
ABCB4, ABCG8, ACADVL, ACOX2, ACSM5, ACSS2, ACTN4, ADCY6, ADH1A, ADH1B, ADH6, ADIPOR2, AFM, AGXT, AGXT2, AKR1C4, ALB, ALDH4A1, AMBP, ANGPTL2, ANGPTL3, ANKH, ANKRD52, AOX1, APCS,
APOA5, APOC2, APOC3, APOC4, APOC4-APOC2, APOH, ARG1, ARHGAP35, ASGR2, ASPN, ATP2A2, ATRN, BAAT, BHMT2, BOK, C14orf180, C1R, C1S, C3, C3P1, C4A, C4BPA, C6, C8A, C8B,
C9, CDC42BPB, CERS2, CFH, CFHR2, CFHR5, CHAD, CLPTM1, CNOT12, COL18A1, CPB2, CYP2C8, CYP2C9, CYP2D6, CYP2E1, CYP2J2, CYP4A11, CYP8B1, DAG1, DMP1, DPYS, EIF4G1, EPHX1, F11, F12,
F13B, F2, F7, F9, FETUB, FGB, FGL1, FMO3, FTCD, FYCO1, GANAB, GBP7, GJB1, GLYAT, GPAM, GPR107, GYS2, H6PD, HAO1, HAO2, HDLBP, HGD, HP, HPD, HPN,
HPR, HPX, HRG, HSD17B6, HTRA1, IBSP, INHBC, ITIH1, ITIH3, ITIH4, KIAA1217, KIF13A, KIF1C, KNG1, LAMB2, LDHD, LMO7, LRP5, LSS, LUM, MAOB, MAP4, MAT1A, MBL2, MEPE,
MFN2, MMP11, MTARC2, MTND4P20, MYO1C, NDST1, NFE2L1, OGDH, ORM1, ORM2, OTC, PACSIN3, PAH, PALM2AKAP2, PC, PCYT2, PLG, PLGLB2, PON1, POR, PPL, PROC, PRODH2, PTPN21, PTPRK,
RAD23B, RBP4, RP4-608O15.3, RP5-966M1.6, RRBP1, SAA4, SCRIB, SDC1, SEC16B, SERPINA1, SERPINA11, SERPINA4, SERPINA7, SERPINC1, SERPIND1, SERPINF1, SERPINF2, SERPING1, SFRP4, SH3PXD2A, SHMT1, SLC10A1, SLC12A4, SLC22A1, SLC22A7,
SLC25A47, SLC2A2, SLC38A3, SLC39A7, SLC41A1, SLCO1B1, SNTA1, SNX33, SOST, STBD1, TDO2, TEAD1, TF, TMEM63B, TMPRSS6, TMTC1, TSPAN9, UGT1A4, UGT2B10, UGT2B4, UGT2B7, UROC1, VTN, WNK1, ZBTB47

Set: Coxa vara congenital
